Prostate - Fibroblasts (cell type enriched in tissue)
Homo sapiens, Human Protein Atlas

Genes (600):
A2M, ABHD8, ABI3BP, ABLIM3, ACOX2, ACSS3, ADA, ADAM12, ADAMTS12, ADAMTS14, ADAMTS19, ADAMTS2, ADCYAP1R1, ADGRB3, ADGRL2, ADISSP, ADORA1, ADRB3, AEBP1, AK1, ALDH1A1, ANK2, ANKDD1A, ANKRD44, ANTXR1,
APBA1, APLP1, ARHGAP21, ARHGEF40, ARHGEF6, ARMH4, ARNT, ARSI, ASPA, ATP1B2, ATP6V1G2, ATRNL1, B3GLCT, B4GALT6, BCAT1, BDH2, BEND5, BICC1, BMP4, BMP5, BPI, BST1, C14orf132, C16orf86, C16orf89,
C1QL1, C1QTNF1, C1QTNF2, C1QTNF7, C1S, C22orf15, C3orf80, C7, CA3, CA8, CABLES1, CADPS, CALB2, CALHM2, CAMK1G, CAMK2A, CAMK2N1, CCDC170, CCDC181, CCDC8, CCDC80, CCDC85A, CD22, CD248, CDK15,
CDO1, CEP112, CEP126, CEP57L1, CERCAM, CERK, CFD, CHN1, CHRD, CHST14, CIBAR1, CLDN11, CLEC11A, CLIP2, CLMP, CMKLR1, CMTM3, CMTM5, CNIH3, CNNM2, CNPY4, CNRIP1, CNTFR, CNTLN, CNTN1,
CNTN4, COL13A1, COL14A1, COL1A2, COL5A1, COL5A2, COL8A1, COLEC11, COLGALT2, CORO2B, CPA3, CPEB1, CPNE5, CPQ, CPT1C, CPVL, CTSK, CTSO, CXCL12, CYBRD1, CYGB, CYP11A1, CYS1, DCN, DDAH2,
DENND2A, DKK3, DMC1, DNM1, DOK5, DOK6, DPT, DPYD, DPYSL2, DSCAML1, DSE, DSEL, DUSP26, DYRK2, DZIP1, ECM1, ECM2, EDIL3, EEIG2, EFEMP1, EFEMP2, EGFLAM, EHD3, EIF3H, EIF4E3,
ELN, ELOVL3, EMP3, ENPEP, EPB41L1, EPB41L2, EPHA3, EPHA7, EPS15, EPYC, ERVFRD-1, ETV1, EVC, EVC2, EZH1, F10, FAIM2, FAM110B, FAM133A, FAM162B, FAM171B, FAM180A, FAP, FAT4, FBLN1,
FBLN2, FBLN5, FBLN7, FCGRT, FGF10, FGF14, FGF7, FGFR4, FKBP10, FKBP7, FKBP9, FLRT2, FLT3LG, FMOD, FNDC5, FOXF1, FOXF2, FRRS1L, FRZB, FSD1L, FXYD1, FXYD2, FXYD5, FXYD6, GAL3ST4,
GALNT13, GATA6, GBP1, GBP2, GCK, GDF10, GEM, GFPT2, GFRA1, GGTA1, GJD3, GLG1, GLI2, GLIS2, GLRB, GLT8D2, GNB5, GNG2, GPC6, GPM6B, GPR153, GPSM1, GPX7, GPX8, GRIA3,
GRIP2, GSTM5, GXYLT2, GYPE, HAAO, HAPLN1, HAPLN4, HEBP1, HGF, HIC1, HMGCLL1, HPCAL4, HS3ST3A1, HS6ST2, HTR1E, HTR2A, HTRA1, HTRA3, HVCN1, HYCC1, IDS, IFFO1, IFI27L2, IFI44L, IFIT1,
IFT52, IGDCC4, IGF1, IGF2, IGF2BP2, IGFBP3, IGFBP7, IGSF10, IL15RA, IL16, IL17D, IL34, INPP5F, IQSEC3, ISLR, ITGB1BP1, JAKMIP2, JDP2, KCNE3, KCNJ12, KCNN3, KCNT2, KCTD7, KIAA0408, KIAA1755,
KIF26B, KLHL33, KLRG1, KRT222, LASP1NB, LCA5, LECT2, LHFPL2, LIN7A, LINGO2, LIPC, LMOD3, LOXL3, LPAR4, LRFN5, LRIG3, LRP1, LRRC17, LRRC34, LRRC4C, LRRK2, LRRN3, LRRN4CL, LTBP3, LTBP4,
LUM, MAMSTR, MAN1A1, MAP3K12, MATN2, MB21D2, MBD5, MCF2L2, MEOX2, MFAP2, MFAP4, MKX, MLC1, MMP14, MMP16, MMP17, MMP2, MMP23B, MNS1, MOB3B, MOCS1, MRC2, MS4A2, MSC, MTCL3,
MTHFD1L, MTMR11, MXRA8, MYL3, MYO1D, MYO7A, NAALAD2, NAALADL1, NACAD, NAP1L3, NAV1, NAV3, NDNF, NEGR1, NELL2, NFATC4, NFIA, NID2, NINJ2, NIPSNAP3B, NMT2, NPR2, NR1H4, NRK, NRM,
NT5C1A, NT5E, NUCKS1, NUDT10, NUDT3, NYAP1, OAF, OAZ2, OGN, OLFML1, OLFML2B, OLFML3, OSBPL8, OSR2, P3H3, PABPC4L, PALM, PAPLN, PAPSS2, PBX3, PCDH18, PCDH9, PCDHB11, PCDHB12, PCDHB13,
PCDHB14, PCDHB16, PCDHB4, PCDHB7, PCDHB9, PCDHGC3, PCOLCE, PCOLCE2, PCSK5, PDCD1LG2, PDE1C, PDGFRA, PDGFRB, PEAK1, PGR, PHF24, PI16, PID1, PIF1, PIWIL4, PJA1, PLA2G4A, PLA2R1, PLAC9, PLBD1,
PLCL2, PLD1, PLEKHA2, PLEKHH2, PLPP3, PLPPR4, PLTP, PLXDC1, PLXDC2, PNMA8B, PODN, POGLUT2, POGLUT3, PPM1M, PPP1R3G, PPP2R5A, PRCD, PRDM5, PREX2, PRICKLE1, PRKAR2B, PRKD3, PRPH2, PRSS35, PRTFDC1,
PSIP1, PSRC1, PTEN, PTGDR, PTGFR, PTN, PTPRD, PURG, PXK, QPRT, QSOX1, RAB28, RAB37, RAB3IL1, RAB44, RAB8B, RABGAP1L, RADIL, RARRES2, RASGEF1A, RASGRF2, RBM43, RBP1, RBP4, RCN3,
RECK, RFTN2, RGL1, RGR, RGS11, RGS22, RGS3, RHOBTB1, RHOJ, RIMS4, RNASE4, RNF112, RNF122, RNF144A, RNF175, RNF19A, RSAD2, RSPH9, RSPO1, RUNX1T1, S100A4, S1PR2, SCARF2, SCD5, SCN4B,
SCN7A, SCUBE1, SEC14L6, SEMA3E, SEPTIN11, SEPTIN4, SERPINE2, SERPING1, SERTAD2, SETBP1, SFRP2, SGCD, SGCG, SGCZ, SH3KBP1, SH3PXD2A, SHC3, SHF, SIGLEC6, SLC16A2, SLC16A4, SLC1A7, SLC2A13, SLC38A5, SLC44A1,
SLC66A3, SLC8A3, SLFN11, SLIT2, SLIT3, SMAD7, SMARCAL1, SMIM3, SMIM41, SMIM48, SMOC1, SMPDL3A, SMTNL2, SOD3, SORCS2, SPACA9, SPARC, SPIN1, SPOCK3, SPRY2, SPSB4, SRPX, SSC5D, SSPN, SSTR2,
ST3GAL2, ST3GAL4, STARD8, STK32A, STXBP1, SULT1C4, SV2A, SYN1, SYNE1, TBC1D19, TBX5, TCEAL5, TCF12, TCF21, TCFL5, TENT5A, TFPI, TGFBI, THPO, THY1, TICAM2, TIMP2, TIPE3, TLDC2, TLE4,
TM6SF2, TMCC2, TMEM100, TMEM119, TMEM130, TMEM132C, TMEM200A, TMEM200C, TMEM229A, TMEM45A, TPSB2, TPST1, TRHDE, TRIL, TRIM69, TRPC4, TRPM3, TRPS1, TRPV2, TSKS, TSPAN4, TUB, TULP2, TVP23A, TWIST2,
UBTD2, USP27X, VAMP5, VASN, VAT1, VCAM1, VCAN, VIM, VIT, VSTM4, WIPF1, WNT2, WNT9A, YPEL4, ZC3H12B, ZDHHC15, ZEB2, ZFP1, ZFTA, ZNF423, ZNF438, ZNF536, ZNF575, ZNF70, ZNF804A
